Organism: Homo sapiens
Source: Harmonizome dataset GeneRIF Biological Term Annotations
Set type: biological term
Association: gene-biological term associations from literature-supported statements describing functions of genes
Measurement: association by literature curation

Genes (9):
- SNAP23 (synaptosome associated protein 23)
- STX12 (syntaxin 12)
- KIR2DL4 (killer cell immunoglobulin like receptor, two Ig domains and long cytoplasmic tail 4)
- HLA-A (major histocompatibility complex, class I, A)
- KIR3DL1 (killer cell immunoglobulin like receptor, three Ig domains and long cytoplasmic tail 1)
- HLA-C (major histocompatibility complex, class I, C)
- KIR3DP1 (killer cell immunoglobulin like receptor, three Ig domains pseudogene 1)
- HLA-B (major histocompatibility complex, class I, B)
- HLA-DRB1 (major histocompatibility complex, class II, DR beta 1)

Gene list: officially
